Organism: Schizosaccharomyces pombe
Source: PomBase single-locus phenotype annotations (part 3 of 4)

Genes whose perturbation gives this phenotype, continued:
- pan1: pan1delta (deletion, cell growth assay) PMID:37787768
- pan3: pan3delta (deletion, cell growth assay) PMID:25375137
- par1: par1delta (deletion, cell growth assay) PMID:34984977
- pcc1: pcc1delta (deletion, cell growth assay) PMID:37787768
- pcf1: pcf1delta (deletion, cell growth assay) PMID:37787768
- pcf2: pcf2delta (deletion, cell growth assay) PMID:37787768
- pck1: pck1delta (deletion, cell growth assay) PMID:23173672
- pcn1: pcn1-1 (amino_acid_mutation, Not assayed or wild type, cell growth assay) PMID:9563836; pcn1-13 (amino_acid_mutation, Not assayed or wild type, cell growth assay) PMID:9563836; pcn1-12 (amino_acid_mutation, Not assayed or wild type, cell growth assay) PMID:9563836; 11 more
- pdb1: pdb1delta (deletion, cell growth assay) PMID:37787768
- pdc2: pdc2delta (deletion, cell growth assay) PMID:26791325; pdc2delta (deletion, cell growth assay) PMID:37787768
- pdk1: pdk1delta (deletion, cell growth assay) PMID:37787768
- pdp1: pdp1delta (deletion, cell growth assay) PMID:37787768
- pds5: pds5delta (deletion, cell growth assay) PMID:19264558; pds5delta (deletion, cell growth assay) PMID:23173672; pds5delta (deletion, cell growth assay) PMID:37787768; 1 more
- pef1: pef1delta (deletion, cell growth assay) PMID:34984977; pef1delta (deletion, cell growth assay) PMID:37787768
- pek1 (MAP kinase kinase Pek1): pek1delta (deletion, cell viability assay) PMID:34984977
- pet1: pet1delta (deletion, cell growth assay) PMID:37787768
- pet117: pet117delta (deletion, cell growth assay) PMID:37787768
- pet801: pet801delta (deletion, cell growth assay) PMID:37787768
- pex11: pex11delta (deletion, cell growth assay) PMID:37787768
- pex19: pex19delta (deletion, cell growth assay) PMID:37787768
- pex3: pex3delta (deletion, cell growth assay) PMID:37787768
- pex8: pex8delta (deletion, cell growth assay) PMID:37787768
- pfa5: pfa5delta (deletion, cell growth assay) PMID:37787768
- pfd3: pfd3delta (deletion, cell growth assay) PMID:37787768
- pfd5: pfd5delta (deletion, cell growth assay) PMID:37787768
- pfh1: pfh1-R20 (nucleotide_mutation, Not assayed or wild type, cell growth assay) PMID:12409464; pfh1-R23 (nucleotide_mutation, Not assayed or wild type, cell growth assay) PMID:12409464
- pfl8: pfl8delta (deletion, cell growth assay) PMID:34984977; pfl8delta (deletion, cell growth assay) PMID:37787768
- pfl9: pfl9delta (deletion, cell growth assay) PMID:23173672
- pgl1: pgl1delta (deletion, cell growth assay) PMID:37787768
- pgt1 (plasma membrane glutathione transmembrane transporter Pgt1): pgt1delta (deletion, cell growth assay) PMID:37787768
- phb1: phb1delta (deletion, cell growth assay) PMID:37787768
- phb2: phb2delta (deletion, cell growth assay) PMID:37787768
- pho1: pho1delta (deletion, cell growth assay) PMID:37787768
- pho2 (4-phosphoerythronate phosphatase/2-phosphoglycolate phophatase): pho2delta (deletion, cell growth assay) PMID:37787768
- php2: php2delta (deletion, cell viability assay) PMID:34984977
- php3: php3delta (deletion, cell growth assay) PMID:37787768
- php5: php5delta (deletion, cell growth assay) PMID:34984977; php5delta (deletion, cell growth assay) PMID:37787768
- pht1: pht1delta (deletion, cell growth assay) PMID:34984977; pht1delta (deletion, cell growth assay) PMID:23173672; pht1delta (deletion, cell growth assay) PMID:37787768
- phx1: phx1delta (deletion, cell growth assay) PMID:37787768
- pik3: pik3delta (deletion, cell growth assay) PMID:37787768
- pit1: pit1delta (deletion, cell growth assay) PMID:37787768
- pka1: pka1delta (deletion, cell growth assay) PMID:34984977; pka1delta (deletion, cell growth assay) PMID:37787768
- pku70: pku70delta (deletion, cell growth assay) PMID:38718864
- pku80: pku80delta (deletion, cell growth assay) PMID:12861005
- plb1: plb1delta (deletion, cell growth assay) PMID:34984977; plb1delta (deletion, cell growth assay) PMID:37787768
- plc1: plc1delta (deletion, cell growth assay) PMID:37787768
- pld1: pld1delta (deletion, cell growth assay) PMID:37787768
- pli1: pli1delta (deletion, cell growth assay) PMID:37787768
- pma2: pma2delta (deletion, cell growth assay) PMID:37787768
- pmc3: pmc3delta (deletion, cell growth assay) PMID:37787768
- pmd1 (leptomycin transmembrane transporter Pmd1): pmd1delta (deletion, cell growth assay) PMID:26791325
- pmr1: pmr1delta (deletion, cell growth assay) PMID:37787768
- pmt3: pmt3-KallR (amino_acid_mutation, Not assayed or wild type, cell growth assay) PMID:41330900; pmt3delta (deletion, cell growth assay) PMID:37787768; pmt3delta (deletion, cell growth assay) PMID:41330900; 2 more
- pnc1: pnc1delta (deletion, cell growth assay) PMID:34984977
- png1 (chromatin modification-related protein): png1delta (deletion, cell growth assay) PMID:37787768
- png2: png2delta (deletion, cell growth assay) PMID:37787768
- pnk1: pnk1-D74A (amino_acid_mutation, Not assayed or wild type, cell growth assay) PMID:22748672; pnk1delta (deletion, cell growth assay) PMID:19264558; pnk1delta (deletion, cell growth assay) PMID:37787768; 3 more
- pob3: pob3delta (deletion, cell growth assay) PMID:26582768
- pof3: pof3delta (deletion, cell growth assay) PMID:19264558; pof3delta (deletion, cell growth assay) PMID:23173672; pof3delta (deletion, cell growth assay) PMID:37787768
- pof8 (LARP7 family RNA-binding protein Pof8/Lar7): pof8delta (deletion, cell growth assay) PMID:23173672
- pol1: swi7-1 (amino_acid_mutation, Not assayed or wild type, cell growth assay) PMID:23071723
- pom1: pom1delta (deletion, cell growth assay) PMID:37787768
- pom2: pom2delta (deletion, cell growth assay) PMID:37787768
- pop1: pop1delta (deletion, cell growth assay) PMID:25552606
- poz1: poz1delta (deletion, cell growth assay) PMID:37787768
- ppa2: ppa2delta (deletion, cell growth assay) PMID:37787768
- pph3: pph3delta (deletion, cell growth assay) PMID:37787768
- ppi1: ppi1delta (deletion, cell growth assay) PMID:34984977
- ppk14: ppk14delta (deletion, cell growth assay) PMID:37787768
- ppk26: pan302delta (deletion, cell growth assay) PMID:15821139
- ppk6: ppk6delta (deletion, cell growth assay) PMID:37787768
- ppm1: ppm1delta (deletion, cell growth assay) PMID:37787768
- ppp16: ppp16delta (deletion, cell growth assay) PMID:23173672
- ppr1: ppr1delta (deletion, cell growth assay) PMID:26791325
- ppr10: ppr10delta (deletion, cell growth assay) PMID:37787768
- ppr2: ppr2delta (deletion, cell growth assay) PMID:37787768
- ppr4: ppr4delta (deletion, cell growth assay) PMID:34984977; ppr4delta (deletion, cell viability assay) PMID:34984977
- ppr6: ppr6delta (deletion, cell growth assay) PMID:23173672
- ppr7: ppr7delta (deletion, cell growth assay) PMID:37787768
- ppr8 (PPR repeat-containing protein Ppr8): ppr8delta (deletion, cell growth assay) PMID:37787768
- ppt1: ppt1delta (deletion, cell growth assay) PMID:26791325
- ppx1: ppx1delta (deletion, cell growth assay) PMID:26791325
- pre6: pre6delta (deletion, cell growth assay) PMID:37787768
- pre9: pre9delta (deletion, cell growth assay) PMID:37787768
- prf1: prf1delta (deletion, cell growth assay) PMID:37787768; prf1delta (deletion, cell growth assay) PMID:32366382
- pro1: pro1delta (deletion, cell growth assay) PMID:37787768
- pro2: pro2delta (deletion, cell growth assay) PMID:37787768
- prw1: prw1delta (deletion, cell growth assay) PMID:12773392; prw1delta (deletion, cell growth assay) PMID:17450151
- prz1: prz1delta (deletion, cell growth assay) PMID:37787768
- psl1: psl1delta (deletion, cell growth assay) PMID:23173672
- psm1: psm1-K536A,K1200A (amino_acid_mutation, Not assayed or wild type, cell growth assay) PMID:29898918; psm1-K536A (amino_acid_mutation, Not assayed or wild type, cell growth assay) PMID:29898918; psm1-K536R,K1200R (amino_acid_mutation, Not assayed or wild type, cell growth assay) PMID:29898918
- pso2: pso2delta (deletion, cell growth assay) PMID:37787768
- pst2: pst2delta (deletion, cell growth assay) PMID:23173672; pst2delta (deletion, cell growth assay) PMID:12773392; pst2delta (deletion, cell growth assay) PMID:17450151
- psy2: psy2delta (deletion, cell growth assay) PMID:37787768
- ptc1: ptc1delta (deletion, cell growth assay) PMID:37787768
- ptc3 (protein phosphatase PP2C catalytic subunit Ptc3): ptc3delta (deletion, cell growth assay) PMID:37787768
- ptc4: ptc4delta (deletion, cell growth assay) PMID:37787768
- pth1: pth1delta (deletion, cell growth assay) PMID:37787768
- pth3 (peptide release factor): pth3delta (deletion, cell growth assay) PMID:37787768
- ptl1: ptl1delta (deletion, cell growth assay) PMID:37787768
- pub1: pub1delta (deletion, cell growth assay) PMID:37787768
- puf1: puf1delta (deletion, cell growth assay) PMID:25375137; puf1delta (deletion, cell growth assay) PMID:37787768
- puf2: puf2delta (deletion, cell growth assay) PMID:37787768
- puf4 (RNA-binding protein): puf4delta (deletion, cell growth assay) PMID:26791325
- pus7: pus7delta (deletion, cell growth assay) PMID:37787768
- pvg5: pvg5delta (deletion, cell growth assay) PMID:37787768
- pxl1: pxl1delta (deletion, cell growth assay) PMID:23173672
- pyp1: pyp1delta (deletion, cell viability assay) PMID:34984977; pyp1delta (deletion, cell growth assay) PMID:37787768
- qcr10: qcr10delta (deletion, cell growth assay) PMID:37787768
- qcr2 (ubiquinol-cytochrome-c reductase complex core protein Qcr2): qcr2delta (deletion, cell growth assay) PMID:37787768
- qcr6: qcr6delta (deletion, cell growth assay) PMID:37787768
- qcr8: qcr8delta (deletion, cell growth assay) PMID:37787768
- qcr9: qcr9delta (deletion, cell growth assay) PMID:37787768
- rad1: rad1delta (deletion, cell growth assay) PMID:19264558; rad1delta (deletion, cell growth assay) PMID:23173672; rad1delta (deletion, cell growth assay) PMID:37787768; 1 more
- rad13: rad13delta (deletion, cell growth assay) PMID:37787768; rad13delta (deletion, cell growth assay) PMID:12181326; rad13delta (deletion, cell growth assay) PMID:23071723
- rad16: rad16delta (deletion, cell growth assay) PMID:37787768; rad16delta (deletion, cell growth assay) PMID:18270439; rad16delta (deletion, cell growth assay) PMID:25203555
- rad17: rad17delta (deletion, cell growth assay) PMID:19264558; rad17delta (deletion, cell growth assay) PMID:37787768; rad17delta (deletion, competitive growth assay) PMID:30148840; 2 more
- rad2: rad2delta (deletion, cell growth assay) PMID:11800554; rad2delta (deletion, cell growth assay) PMID:37787768; rad2delta (deletion, cell growth assay) PMID:9826747; 1 more
- rad21 (mitotic cohesin complex non-SMC subunit Rad21): rad21-K1 (unknown, Not assayed or wild type, cell growth assay) PMID:18045993; rad21-K1 (unknown, Not assayed or wild type, cell growth assay) PMID:29898918; rad21-45 (amino_acid_mutation, Not assayed or wild type, cell growth assay) PMID:11726502
- rad24: rad24delta (deletion, cell growth assay) PMID:19264558; rad24delta (deletion, cell growth assay) PMID:26791325; rad24delta (deletion, cell growth assay) PMID:37787768; 1 more
- rad25: rad25delta (deletion, cell growth assay) PMID:37787768
- rad26: rad26-F18A-DEE15,24A-KK203,204AA (amino_acid_mutation, Not assayed or wild type, cell growth assay) PMID:41729970; rad26-F18A,DEE24A (amino_acid_mutation, Not assayed or wild type, cell growth assay) PMID:41729970; rad26delta (deletion, cell growth assay) PMID:19264558; 21 more
- rad3: rad3delta (deletion, cell growth assay) PMID:19264558; rad3delta (deletion, cell growth assay) PMID:37787768; rad3delta (deletion, cell growth assay) PMID:37200372; 14 more
- rad31: rad31delta (deletion, cell growth assay) PMID:37787768
- rad4: rad4-T15V (amino_acid_mutation, Not assayed or wild type, cell growth assay) PMID:24074952; rad4-R22E (amino_acid_mutation, Not assayed or wild type, cell growth assay) PMID:24074952; rad4-K56A (amino_acid_mutation, Not assayed or wild type, cell growth assay) PMID:24074952; 15 more
- rad50: rad50S (amino_acid_mutation, Not assayed or wild type, cell growth assay) PMID:19150433; rad50delta (deletion, cell growth assay) PMID:37787768; rad50delta (deletion, cell growth assay) PMID:11726502; 5 more
- rad51: loh4-1 (other, Not assayed or wild type, cell growth assay) PMID:19798055; rad51delta (deletion, cell growth assay) PMID:19264558; rad51delta (deletion, cell growth assay) PMID:26791325; 15 more
- rad52: rad52delta (deletion, cell growth assay) PMID:37787768; rad52delta (deletion, cell growth assay) PMID:41330900; rad52delta (deletion, cell growth assay) PMID:39789818; 8 more
- rad54: rad54-KR (amino_acid_mutation, Not assayed or wild type, cell growth assay) PMID:27697832; rad54delta (deletion, cell growth assay) PMID:19264558; rad54delta (deletion, cell growth assay) PMID:23173672; 4 more
- rad55: rad55delta (deletion, cell growth assay) PMID:19264558; rad55delta (deletion, cell growth assay) PMID:23173672; rad55delta (deletion, cell growth assay) PMID:26791325; 6 more
- rad57: rad57delta (deletion, cell growth assay) PMID:37787768; rad57delta (deletion, cell growth assay) PMID:29898918; rad57delta (deletion, cell growth assay) PMID:19185548; 1 more
- rad60: rad60-1 (unknown, Not assayed or wild type, cell growth assay) PMID:18769921; rad60-E380R (amino_acid_mutation, Not assayed or wild type, cell growth assay) PMID:19363481; rad60-E380R (amino_acid_mutation, Not assayed or wild type, cell growth assay) PMID:21444718
- rad8: rad8delta (deletion, cell growth assay) PMID:37787768; rad8delta (deletion, cell growth assay) PMID:41330900; rad8delta (deletion, cell growth assay) PMID:25313826
- rad9: rad9-T225E (amino_acid_mutation, Not assayed or wild type, cell growth assay) PMID:21561865; rad9delta (deletion, cell growth assay) PMID:19264558; rad9delta (deletion, cell growth assay) PMID:23173672; 13 more
- raf1 (CLRC ubiquitin ligase complex WD repeat subunit Raf1/Dos1): raf1delta (deletion, cell growth assay) PMID:37787768
- rap1: rap1delta (deletion, cell growth assay) PMID:23173672; rap1delta (deletion, cell growth assay) PMID:37787768
- rbm8: rbm8delta (deletion, cell growth assay) PMID:37787768
- rcd1 (CCR4-NOT complex subunit Rcd1): rcd1delta (deletion, cell growth assay) PMID:37787768
- rcf2: rcf2delta (deletion, cell growth assay) PMID:37787768
- rdl1: rdl1delta (deletion, cell growth assay) PMID:37787768
- rdl2: rdl2delta (deletion, cell growth assay) PMID:34984977
- rds1: rds1delta (deletion, cell growth assay) PMID:37787768
- reb1: reb1delta (deletion, cell growth assay) PMID:34984977; reb1delta (deletion, cell growth assay) PMID:37787768
- rec12: rec12delta (deletion, cell growth assay) PMID:23173672
- rec6: rec6delta (deletion, cell growth assay) PMID:37787768
- red1 (protein Red1): red1delta (deletion, cell growth assay) PMID:37787768
- rep2: rep2delta (deletion, cell growth assay) PMID:23173672; rep2delta (deletion, cell growth assay) PMID:37787768
- rev3: rev3delta (deletion, cell growth assay) PMID:37787768; rev3delta (deletion, cell growth assay) PMID:23071723
- rex1: rex1delta (deletion, cell growth assay) PMID:37787768
- rfc1: rfc1-52 (amino_acid_insertion, Not assayed or wild type, cell growth assay) PMID:16040599; rfc1-46 (amino_acid_insertion, Not assayed or wild type, cell growth assay) PMID:16040599; rfc1-49 (amino_acid_insertion, Not assayed or wild type, cell growth assay) PMID:16040599; 2 more
- rfc3: rfc3-1 (amino_acid_mutation, Not assayed or wild type, cell growth assay) PMID:10588638
- rga10: rga10delta (deletion, cell growth assay) PMID:37787768
- rga5: rga5delta (deletion, cell growth assay) PMID:23173672
- rga7: rga7delta (deletion, cell growth assay) PMID:37787768
- rgp1: rgp1delta (deletion, cell growth assay) PMID:37787768; rgp1delta (deletion, cell growth assay) PMID:23703609
- rhn1: rhn1delta (deletion, cell growth assay) PMID:37787768
- rho4: rho4delta (deletion, cell growth assay) PMID:37787768
- rhp14: rhp14delta (deletion, cell growth assay) PMID:37787768; rhp14delta (deletion, cell growth assay) PMID:25203555
- rhp18: rhp18-40 (unknown, Not assayed or wild type, cell growth assay) PMID:17277362; rhp18-1 (amino_acid_mutation, Not assayed or wild type, cell growth assay) PMID:17277362; rhp18delta (deletion, cell growth assay) PMID:37787768; 2 more
- rhp23: rhp23delta (deletion, cell growth assay) PMID:37787768
- rhp26: rhp26delta (deletion, cell growth assay) PMID:37787768
- rhp6: rhp6delta (deletion, cell growth assay) PMID:27098497
- rhp7: rhp7delta (deletion, cell growth assay) PMID:37787768
- ric1: ric1delta (deletion, cell growth assay) PMID:23703609
- rik1: rik1delta (deletion, cell growth assay) PMID:37787768
- rlc1: rlc1delta (deletion, cell growth assay) PMID:37787768
- rlp1: rlp1delta (deletion, cell growth assay) PMID:37787768; rlp1delta (deletion, cell growth assay) PMID:15336631
- rnc1: rnc1delta (deletion, cell growth assay) PMID:37787768
- rnf13: rnf13delta (deletion, cell growth assay) PMID:34984977
- rng8: rng8delta (deletion, cell growth assay) PMID:37787768
- rnp24: rnp24delta (deletion, cell growth assay) PMID:37787768
- rok1: rok1delta (deletion, cell growth assay) PMID:37787768
- rox3: rox3delta (deletion, cell growth assay) PMID:37787768
- rpa34: rpa34delta (deletion, cell growth assay) PMID:37787768
- rpb9: rpb9-75-113 (partial_amino_acid_deletion, Not assayed or wild type, cell growth assay) PMID:33775921; rpb9-1-32 (partial_amino_acid_deletion, Not assayed or wild type, cell growth assay) PMID:33775921; rpb9delta (deletion, cell growth assay) PMID:33775921; 1 more
- rpl1001: rpl1001delta (deletion, cell growth assay) PMID:37787768
- rpl1102: rpl1102delta (deletion, cell growth assay) PMID:37787768
- rpl1202: rpl1202delta (deletion, cell growth assay) PMID:37787768; rpl1202delta (deletion, cell growth assay) PMID:33223513
- rpl15: rpl15delta (deletion, cell growth assay) PMID:37787768
- rpl1602: rpl1602delta (deletion, cell growth assay) PMID:37787768; rpl1602delta (deletion, cell growth assay) PMID:33223513
- rpl1603: rpl1603delta (deletion, cell growth assay) PMID:23173672
- rpl1702: rpl1702delta (deletion, cell growth assay) PMID:37787768
- rpl1801: rpl1801delta (deletion, cell growth assay) PMID:37787768
- rpl1901: rpl1901delta (deletion, cell growth assay) PMID:37787768
- rpl2001: rpl2001delta (deletion, cell growth assay) PMID:37787768
- rpl2002: rpl2002delta (deletion, cell growth assay) PMID:37787768
- rpl2301: rpl2301delta (deletion, cell growth assay) PMID:37787768
- rpl2702: rpl2702delta (deletion, cell growth assay) PMID:37787768
- rpl2802: rpl2802delta (deletion, cell growth assay) PMID:37787768
- rpl3202: rpl3202delta (deletion, cell growth assay) PMID:34984977; rpl3202delta (deletion, cell growth assay) PMID:37787768
- rpl3602 (60S ribosomal protein L36): rpl3602delta (deletion, cell growth assay) PMID:37787768
- rpl3702 (60S ribosomal protein eL37): rpl3702delta (deletion, cell growth assay) PMID:37787768
- rpl3703: rpl3703delta (deletion, cell growth assay) PMID:37787768
- rpl3801: rpl3801delta (deletion, cell growth assay) PMID:37787768
- rpl39: rpl39delta (deletion, cell growth assay) PMID:37787768
- rpl4301: rpl4301delta (deletion, cell growth assay) PMID:37787768
- rpl501: rpl501delta (deletion, cell growth assay) PMID:37787768
- rpl502: rpl502delta (deletion, cell growth assay) PMID:37787768; rpl502delta (deletion, cell growth assay) PMID:33223513
- rpl702: rpl702delta (deletion, cell growth assay) PMID:37787768
- rpl801: rpl801delta (deletion, cell growth assay) PMID:37787768
- rpm1: rpm1delta (deletion, cell growth assay) PMID:37787768
- rpm2 (ATP-dependent RNA helicase Rpm2): rpm2delta (deletion, cell growth assay) PMID:37787768
- rpn10: rpn10delta (deletion, cell growth assay) PMID:23173672; rpn10delta (deletion, cell growth assay) PMID:37787768
- rpp101: rpp101delta (deletion, cell growth assay) PMID:37787768
- rpp103: rpp103delta (deletion, cell growth assay) PMID:37787768
- rps002: rps002delta (deletion, cell growth assay) PMID:37787768
- rps1101 (40S ribosomal protein uS17): rps1101delta (deletion, cell growth assay) PMID:37787768
- rps1202: rps1202delta (deletion, cell growth assay) PMID:37787768
- rps1501: rps1501delta (deletion, cell growth assay) PMID:23173672
- rps1502: rps1502delta (deletion, cell growth assay) PMID:34984977
- rps1601: rps1601delta (deletion, cell growth assay) PMID:33223513
- rps1602: rps1602delta (deletion, cell growth assay) PMID:37787768
- rps1802: rps1802delta (deletion, cell growth assay) PMID:33223513
- rps1901: rps1901delta (deletion, cell growth assay) PMID:33223513
- rps2201: rps2201delta (deletion, cell growth assay) PMID:37787768
- rps23: rps23delta (deletion, cell growth assay) PMID:37787768
- rps2401: rps2401delta (deletion, cell growth assay) PMID:23173672
- rps2402 (40S ribosomal protein eS24): rps2402delta (deletion, cell growth assay) PMID:34984977; rps2402delta (deletion, cell growth assay) PMID:33223513
- rps2502: rps2502delta (deletion, cell growth assay) PMID:37787768
- rps2802: rps2802delta (deletion, cell growth assay) PMID:37787768
- rps3001: rps3001delta (deletion, cell growth assay) PMID:37787768
- rps3002 (40S ribosomal protein eS30): rps3002delta (deletion, cell growth assay) PMID:37787768
- rps402: rps402delta (deletion, cell growth assay) PMID:23173672
- rps602: rps602delta (deletion, cell growth assay) PMID:37787768
- rps801: rps801delta (deletion, cell growth assay) PMID:37787768
- rqh1: rad12-502 (amino_acid_mutation, Not assayed or wild type, cell growth assay) PMID:32541066; rqh1-K547A (amino_acid_mutation, Not assayed or wild type, cell growth assay) PMID:32541066; rqh1-R563STOP (partial_amino_acid_deletion, Not assayed or wild type, cell growth assay) PMID:32541066; 15 more
- rrf1 (translation termination factor Rrf1): rrf1delta (deletion, cell growth assay) PMID:34984977; rrf1delta (deletion, cell growth assay) PMID:37787768
- rrp17: rrp17delta (deletion, cell growth assay) PMID:37787768
- rsa1: rsa1delta (deletion, cell growth assay) PMID:37787768
- rsa3: rsa3delta (deletion, cell growth assay) PMID:37787768
- rsc1: rsc1delta (deletion, cell growth assay) PMID:37787768
- rsc4: rsc4delta (deletion, cell growth assay) PMID:26791325; rsc4delta (deletion, cell growth assay) PMID:37787768
- rst2: rst2delta (deletion, cell viability assay) PMID:34984977
- rsv1: rsv1delta (deletion, cell growth assay) PMID:37787768
- rtf2: rtf2delta (deletion, cell growth assay) PMID:37787768; rtf2delta (deletion, cell growth assay) PMID:37615341; rtf2-1 (partial_amino_acid_deletion, Not assayed or wild type, cell growth assay) PMID:19416828
- rtt109: rtt109delta (deletion, cell growth assay) PMID:19264558; rtt109delta (deletion, cell growth assay) PMID:37787768; rtt109delta (deletion, cell growth assay) PMID:39878217
- rxt2: rxt2delta (deletion, cell growth assay) PMID:37787768
- ryh1: ryh1delta (deletion, cell growth assay) PMID:37787768; ryh1delta (deletion, cell growth assay) PMID:23703609
- saf5: saf5delta (deletion, cell growth assay) PMID:37787768
- sal3: sal3delta (deletion, cell growth assay) PMID:37787768
- san1: san1delta (deletion, cell growth assay) PMID:37787768
- sbh1: sbh1delta (deletion, cell growth assay) PMID:37787768
- scd2: scd2delta (deletion, cell growth assay) PMID:37787768
- sce3: sce3delta (deletion, cell viability assay) PMID:34984977; sce3delta (deletion, cell growth assay) PMID:26791325
- sck1: sck1delta (deletion, cell growth assay) PMID:34984977
- scn3: scn3delta (deletion, cell growth assay) PMID:34984977
- sdc1: sdc1delta (deletion, cell growth assay) PMID:37787768
- sde2: sde2delta (deletion, cell growth assay) PMID:37787768
- sdg1: sdg1delta (deletion, cell growth assay) PMID:37787768
- sdh2: sdh2delta (deletion, cell growth assay) PMID:34984977
- sdo1: sdo1delta (deletion, cell growth assay) PMID:37787768
- sea2 (SEACAT complex subunit Sea2): sea2delta (deletion, cell growth assay) PMID:37787768
- sec28: sec28delta (deletion, cell growth assay) PMID:37787768
- sec65: sec65delta (deletion, cell growth assay) PMID:23173672; sec65delta (deletion, cell growth assay) PMID:37787768
- sei1: sei1delta (deletion, cell growth assay) PMID:23173672
- sen1: sen1delta (deletion, cell growth assay) PMID:23173672
- sep1: sep1delta (deletion, cell growth assay) PMID:37787768
- set1: set1delta (deletion, cell growth assay) PMID:23173672; set1delta (deletion, cell growth assay) PMID:37787768
- set13: set13delta (deletion, cell growth assay) PMID:23173672
- set3: set3delta (deletion, cell growth assay) PMID:23173672
- set9: set9delta (deletion, cell growth assay) PMID:34984977; set9delta (deletion, cell growth assay) PMID:37787768
- sey1 (GTP-binding protein Sey1): sey1delta (deletion, cell growth assay) PMID:37787768
- sfh1: sfh1-7 (amino_acid_mutation, Not assayed or wild type, cell growth assay) PMID:30155942; sfh1-13 (amino_acid_mutation, Not assayed or wild type, cell growth assay) PMID:30155942; sfh1-12 (amino_acid_mutation, Not assayed or wild type, cell growth assay) PMID:30155942
- sfk1: sfk1delta (deletion, cell growth assay) PMID:37787768
- sfp47: sfp47delta (deletion, cell growth assay) PMID:23173672
- sfr1: sfr1-13D (amino_acid_mutation, Not assayed or wild type, cell growth assay) PMID:34208949; sfr1delta (deletion, cell growth assay) PMID:25552606; sfr1delta (deletion, cell growth assay) PMID:37787768; 3 more
- sft1: sft1delta (deletion, cell growth assay) PMID:37787768
- sft2: sft2delta (deletion, cell growth assay) PMID:37787768
- sgf11: sgf11-R85A (amino_acid_mutation, Not assayed or wild type, cell growth assay) PMID:38718864; sgf11-Q64* (partial_amino_acid_deletion, Not assayed or wild type, cell growth assay) PMID:38718864; sgf11delta (deletion, cell growth assay) PMID:37787768

Phenotype: sensitive to methyl methanesulfonate
A phenotype observed in the vegetative growth phase of the life cycle in which cells show increased sensitivity to methyl methanesulfonate. Cells stop growing (and may die) at a concentration of methyl methanesulfonate that allows wild type cells to grow.
Identifier: FYPO:0000089
Synonyms: hypersensitive to methyl methanesulfonate; sensitive to methyl methanesulfonate during vegetative growth; sensitive to methyl methanesulphonate; sensitive to MMS
Parent terms: is a sensitive to DNA damaging agents
